Double cortex syndrome
Homo sapiens, Enrichr library Rare Diseases GeneRIF ARCHS4 Predictions

Set type: genes associated with a disease
Resource: https://www.ncbi.nlm.nih.gov/gene/about-generif

Genes (200):
NDRG4, NPTXR, AGAP1, VAMP2, MAP1A, C14orf132, KIF3C, LRRC4B, NCDN, EPB41L1, TPPP, SEPTIN3, AKAP6, KIF5A, MEGF8, SYP, QKI, SPTAN1, PTPRD, TUBB2B, NMNAT2, ARHGAP21, CALM1, RAB3C, APP,
DNAJC6, DOCK3, PREPL, CTNNA2, SERINC1, YWHAH, NCAM1, RAB6B, CLASP2, LMTK3, KIF1A, FAIM2, SNAP25, MAPK8IP1, ABAT, RP5-1187M17.10, UNC13A, SNAP91, CDK5R1, MAP4, JPH4, PNMA2, BSN, SCN2A, LONRF2,
MAPT, L1CAM, SCAMP5, RAB3A, NRXN2, SLC25A23, CLIP2, DYNLL2, SCRN1, BRSK1, APLP1, PPP3R1, NYAP1, CADM2, ATP1B2, ATP1A3, OLFM1, KCNJ9, SCN3B, NRXN1, DPYSL5, SCD5, SYN1, SYT1, PIANP,
KIF21B, RTN1, CELF3, CTIF, RUFY3, GAP43, FAM168A, PPP3CB, DCLK2, NSG2, BRSK2, PNMA8B, CEND1, CADM4, SLC8A2, TMEM151B, MAP2, ZBTB18, THRA, APBA2, PSD2, DYNC1LI2, CDK5R2, SLC12A5, CALM3,
CADM3, DNAJB2, STXBP1, ADAM23, ADD1, NLGN2, ASPNAT, PAK3, NCS1, PALM, STMN3, PNMA8A, PSD, GABBR1, CORO2B, PDZD4, RUNDC3A, TMOD2, MAPK8IP2, ADGRL1, TUBB2A, SV2A, YWHAG, ATP2B2, GALNT17,
CTNND2, RBFOX1, HPCAL4, DUSP8, KLC1, SLC22A17, KIF5C, KCNQ2, ATP9A, ARNT2, RTN4, SYN2, ANK2, GDI1, ZIC1, CSRNP3, RBFOX2, NDFIP1, SRCIN1, FAM219A, KCNQ3, ENO2, RTN3, BASP1, DNM1,
DIRAS1, STX1B, NFASC, CLSTN3, SULT4A1, APBA1, CRMP1, IDS, SYT11, ADCY1, NRCAM, PPP2R2C, CACNG7, NACAD, ENC1, B3GAT1, SLC6A1, INA, CHN1, NAPB, PTPN5, RIMS3, SPTBN4, KCNA2, DCLK1,
MAPRE3, CPLX2, GNAO1, SEZ6L2, APBB1, CLCN4, DPYSL3, SHC3, KIF1B, RP3-403A15.5, CAMK2N1, ELAVL3, DLG4, CHD5, TUBA1A, STMN2, GNB1, PAFAH1B1, CLIP3, ATCAY, FAM131B, PPP2R5B, OLFM2, ADGRB2, TMEM59L
